Organism: Schizosaccharomyces pombe
Source: PomBase single-locus phenotype annotations

Genes whose perturbation gives this phenotype (3):
- cdc3 (profilin): cdc3+ (wild_type, Overexpression, microscopy) PMID:8207058
- dip1 (endocytosis protein Dip1): dip1delta (deletion, microscopy) PMID:21620704
- orb6 (serine/threonine protein kinase Orb6): orb6-as2 (amino_acid_mutation, microscopy) PMID:19646873

Further genes annotated to more specific terms (17):
- acp1 (F-actin-capping protein alpha subunit)
- acp2 (F-actin-capping protein beta subunit acp2)
- adf1 (cofilin)
- ain1 (alpha-actinin)
- arp3 (ARP2/3 actin-organizing complex actin-related protein subunit Arp3)
- cdc12 (cytokinetic formin Cdc12)
- cdc8 (tropomyosin)
- fim1 (fimbrin)
- gmf1 (actin regulatory protein gmf1)
- hob1 (BAR adaptor protein Hob1)
- mid1 (anillin-related medial ring protein Mid1)
- myo2 (myosin II heavy chain myo2)
- myp2 (Myo3-like myosin II heavy chain myp2)
- nak1 (PAK-like kinase Nak1)
- plo1 (Polo kinase Plo1)
- sec3 (exocyst complex subunit Sec3)
- wsp1 (actin assembly factor)

Phenotype: abnormal actin filament organization during vegetative growth
A cytokinesis phenotype observed in the vegetative growth phase of the life cycle in which the assembly and distribution of cytoskeletal structures comprising actin filaments does not occur normally.
Identifier: FYPO:0000727
Synonyms: abnormal actin filament organisation during vegetative growth
Parent terms: is a abnormal actin cytoskeleton organization during vegetative growth
Child terms with annotated genes: abnormal actomyosin contractile ring actin filament organization (7); abolished actin filament polymerization (4); abolished actin cable assembly (1); decreased actin filament depolymerization (3); decreased rate of actin filament depolymerization (4); decreased actin filament depolymerization involved in actomyosin contractile ring assembly (4)
